Organism: Saccharomyces cerevisiae S288C
Source: Saccharomyces Genome Database phenotype annotations

Genes whose perturbation gives this phenotype (17):
- RAD6 (E2 ubiquitin-conjugating protein RAD6): reduction of function, classical genetics PMID:3329040; null, classical genetics PMID:3100912
- RAD57 (putative DNA-dependent ATPase RAD57): null, classical genetics, 10,000 fold reduction in viability PMID:18056469
- RAD52 (recombinase RAD52): reduction of function, classical genetics PMID:3100912; null, classical genetics, 100,000 fold reduction in viability PMID:18056469
- XRS2 (Xrs2p): null, classical genetics, 100,000 fold reduction in viability PMID:18056469
- VMA21 (Vma21p): null, classical genetics, 100 fold reduction in viability PMID:18056469
- HFI1 (Hfi1p): null, classical genetics, 10 fold reduction in viability PMID:18056469
- ZUO1 (zuotin): null, classical genetics, 5 fold reduction in viability PMID:18056469
- YAP1 (DNA-binding transcription factor YAP1): null, classical genetics PMID:1878996
- ASF1 (nucleosome assembly factor ASF1): null, classical genetics, 10,000 fold reduction in viability PMID:18056469
- MRE11 (MRX complex nuclease subunit): null, classical genetics, 100,000 fold reduction in viability PMID:18056469
- RAD3 (TFIIH/NER complex ATP-dependent 5'-3' DNA helicase subunit RAD3): reduction of function, classical genetics PMID:3100912
- MGT1 (methylated-DNA--protein-cysteine methyltransferase): null, classical genetics PMID:2065659
- RAD51 (recombinase RAD51): null, classical genetics, 50,000 fold reduction in viability PMID:18056469
- RAD55 (putative DNA-dependent ATPase RAD55): null, classical genetics, 10,000 fold reduction in viability PMID:18056469
- SSZ1 (ribosome-associated complex protein SSZ1): null, classical genetics, 10 fold reduction in viability PMID:18056469
- RAD50 (MRX complex DNA-binding subunit): null, classical genetics, 100,000 fold reduction in viability PMID:18056469
- SNF2 (SWI/SNF catalytic subunit SNF2): null, classical genetics, 10 fold reduction in viability PMID:18056469

Phenotype: resistance to chemicals: decreased (N-methyl-N'-nitro-N-nitrosoguanidine)
Parent terms: is a resistance to chemicals: decreased
